Gene set: regulation of integrin-mediated signaling pathway
Species: Homo sapiens
Database: Harmonizome dataset GO Biological Process Annotations 2023
Description: Any process that modulates the frequency, rate or extent of integrin-mediated signaling pathway. (Gene Ontology, GO_2001044)
Link: http://amigo.geneontology.org/amigo/term/GO_2001044
Set type: biological process
Association: gene-biological process associations from curated gene annotations
Measurement: association by literature curation

Genes (20):
LIMS2 PRKD1 BST1 TIMP1 NID1 LAMB2 LAMA1 PHACTR4 LIMS1 LOXL3 LAMA2 CD177 LAMC1 DMTN EMP2 CD63 SLC2A10 ITGB1BP1 LAMB1 FLNA
